Organism: Homo sapiens
Source: Probes & Drugs

Targets (9):
- CYP2B6 (cytochrome P450 family 2 subfamily B member 6): biochemical pActivity 4.06
- CYP2C19 (cytochrome P450 family 2 subfamily C member 19): biochemical pActivity 4.11
- CYP2D6 (cytochrome P450 family 2 subfamily D member 6 (gene/pseudogene)): biochemical pActivity 4.15
- CYP3A7 (cytochrome P450 family 3 subfamily A member 7): biochemical pActivity 4.48
- CYP3A4 (cytochrome P450 family 3 subfamily A member 4): biochemical pActivity 6.64
- CYP3A5 (cytochrome P450 family 3 subfamily A member 5): biochemical pActivity 6.48
- CYP3A43 (cytochrome P450 family 3 subfamily A member 43): biochemical pActivity 6.48
- CYP1A2 (cytochrome P450 family 1 subfamily A member 2): biochemical pActivity 4.37
- CYP2C8 (cytochrome P450 family 2 subfamily C member 8): biochemical pActivity 4.11

Compound: PF-4981517
